cal
Homo sapiens, Harmonizome dataset GeneRIF Biological Term Annotations

Set type: biological term
Association: gene-biological term associations from literature-supported statements describing functions of genes
Measurement: association by literature curation

Genes (14):
CACNA1C, CCL3L1, CCR5, CFTR, CTLA4, ELF2, GOPC, MARCHF2, MEFV, MMP3, MMP9, SRC, STX6, TIMP1
